regulation of tube size (GO:0035150)
Caenorhabditis elegans, WormEnrichr library GO Biological Process 2018

Set type: genes annotated to a Gene Ontology biological process

Genes (10):
let-4, exc-7, rig-6, exc-4, exc-9, exc-5, sma-1, exc-6, exc-1, let-653
